Organism: Xenopus tropicalis
Source: Xenbase phenotype annotations

Genes whose perturbation gives this phenotype (34):
- tmem70 (transmembrane protein 70): morpholino injection PMID:17112317
- rapgef5 (Rap guanine nucleotide exchange factor 5): mRNA injection PMID:32986719
- hcfc1r1 (host cell factor C1 regulator 1): morpholino injection PMID:17112317
- smad2 (SMAD family member 2): morpholino injection PMID:17112317
- ext1 (exostosin glycosyltransferase 1): morpholino injection PMID:17112317
- tbx3 (T-box 3): morpholino injection PMID:17112317
- dync2h1 (dynein, cytoplasmic 2, heavy chain 1): morpholino injection PMID:17112317
- ahnak (AHNAK nucleoprotein): morpholino injection PMID:17112317
- ywhah (tyrosine 3-monooxygenase/tryptophan 5-monooxygenase activation protein eta): morpholino injection PMID:17112317
- acbd6 (acyl-CoA binding domain containing 6): morpholino injection PMID:17112317
- ywhaq (tyrosine 3-monooxygenase/tryptophan 5-monooxygenase activation protein theta): morpholino injection PMID:17112317
- nipbl (NIPBL, cohesin loading factor): morpholino injection PMID:17112317
- smad4 (SMAD family member 4): morpholino injection PMID:17112317
- smad7 (SMAD family member 7): morpholino injection PMID:17112317
- timm29 (translocase of inner mitochondrial membrane 29): morpholino injection PMID:17112317
- dctn2 (dynactin subunit 2): morpholino injection PMID:17112317
- ywhae (tyrosine 3-monooxygenase/tryptophan 5-monooxygenase activation protein epsilon): morpholino injection PMID:17112317
- nodal1 (nodal homolog 1): morpholino injection PMID:17112317
- ywhab (tyrosine 3-monooxygenase/tryptophan 5-monooxygenase activation protein beta): morpholino injection PMID:17112317
- dmd.1 (dystrophin, gene 1): morpholino injection PMID:17112317
- mau2 (MAU2, sister chromatid cohesion factor): morpholino injection PMID:17112317
- tp53 (tumor protein p53): morpholino injection PMID:17112317
- zfp160 (zinc finger protein 160): morpholino injection PMID:17112317
- spice1 (spindle and centriole associated protein 1): morpholino injection PMID:17112317
- sugt1 (SGT1 homolog, MIS12 kinetochore complex assembly cochaperone): morpholino injection PMID:17112317
- rb1 (retinoblastoma 1): morpholino injection PMID:17112317
- zup1 (zinc finger containing ubiquitin peptidase 1): morpholino injection PMID:17112317
- fzd8 (frizzled class receptor 8): morpholino injection PMID:17112317
- inhbb (inhibin subunit beta B): morpholino injection PMID:17112317
- cers2 (ceramide synthase 2): morpholino injection PMID:17112317
- rad51 (RAD51 recombinase): morpholino injection PMID:17112317
- ubn2 (ubinuclein 2): morpholino injection PMID:17112317
- kdm2a (lysine (K)-specific demethylase 2A): morpholino injection PMID:17112317
- pard6b (par-6 family cell polarity regulator beta): morpholino injection PMID:17112317

Phenotype: abnormal axis elongation
Abnormal axis elongation.
Identifier: XPO:0131745
